Organism: Mus musculus
Source: miEAA, miRBase Seed family mature

microRNAs (1):
mmu-miR-1198-3p

microRNA set: AGCUAGC
